positive regulation of cellular respiration
Homo sapiens, Harmonizome dataset GO Biological Process Annotations 2025

Any process that activates or increases the frequency, rate or extent of cellular respiration. (Gene Ontology, GO_1901857)

Link: http://amigo.geneontology.org/amigo/term/GO:1901857
Set type: biological process
Association: gene-biological process associations from curated gene annotations
Measurement: association by literature curation

Genes (14):
IFNAR1 IFNG IFNLR1 IL10RB IL4 ISCU NUPR1 OAS1 PARK7 PINK1 PRELID1 SIRT3 SLC35A4 VCP
